AZD3458
Homo sapiens, Probes & Drugs

Targets (9):
- PIK3C2B (phosphatidylinositol-4-phosphate 3-kinase catalytic subunit type 2 beta): biochemical pActivity 7.5
- PIK3R1 (phosphoinositide-3-kinase regulatory subunit 1): biochemical pActivity 6.5
- PIK3CB (phosphatidylinositol-4,5-bisphosphate 3-kinase catalytic subunit beta): inhibitor; biochemical pActivity 4.5
- PIK3C2G (phosphatidylinositol-4-phosphate 3-kinase catalytic subunit type 2 gamma): biochemical pActivity 5.5
- KCNH2 (potassium voltage-gated channel subfamily H member 2): biochemical pActivity 4.5
- PIK3CG (phosphatidylinositol-4,5-bisphosphate 3-kinase catalytic subunit gamma): inhibitor; biochemical pActivity 9.1; cellular pActivity 8.1
- PIK3C3 (phosphatidylinositol 3-kinase catalytic subunit type 3): biochemical pActivity 5.1
- PIK3CD (phosphatidylinositol-4,5-bisphosphate 3-kinase catalytic subunit delta): inhibitor; biochemical pActivity 6.5; cellular pActivity 6.0
- PIK3CA (phosphatidylinositol-4,5-bisphosphate 3-kinase catalytic subunit alpha): inhibitor; biochemical pActivity 5.1
